Organism: Drosophila melanogaster
Source: Alliance of Genome Resources disease annotations
Evidence codes: IEA electronic annotation

Associated genes (5):
- Ndae1 (Na[+]-driven anion exchanger 1): implicated via orthology, IEA based on BOR1 (Sce)
- Ae2 (Anion exchanger 2): implicated via orthology, IEA based on BOR1 (Sce), SLC4A1 (Hsa)
- beta-Spec (beta Spectrin): marker via orthology, IEA based on SPTB (Hsa) | implicated via orthology, IEA based on SPTB (Hsa), sptb (Dre)
- Ank (Ankyrin): implicated via orthology, IEA based on ANK1 (Hsa)
- alpha-Spec (alpha Spectrin): implicated via orthology, IEA based on SPTA1 (Hsa)

Further genes annotated to more specific terms (1):
hts

Disease: hereditary spherocytosis
A congenital hemolytic anemia characterized by the production of red blood cells with a sphere shape, rather than the normal biconcave disk shape.
Identifier: DOID:12971
Synonyms: acholuric jaundice; chronic acholuric jaundice; congenital hemolytic jaundice; congenital spherocytic hemolytic anemia; congenital spherocytosis; Debrie's familial haemolytic disease
Parent terms: is a obstructive jaundice; is a congenital hemolytic anemia
Child terms with annotated genes: hereditary spherocytosis type 1 (3); hereditary spherocytosis type 2 (1); hereditary spherocytosis type 3 (1); hereditary spherocytosis type 4 (1)
